GO term: cellular response to UV-B
Species: Mus musculus
Database: Gene Ontology annotations
Description: Any process that results in a change in state or activity of a cell (in terms of movement, secretion, enzyme production, gene expression, etc.) as a result of a UV-B radiation stimulus. UV-B radiation (UV-B light) spans the wavelengths 280 to 315 nm.
Identifier: GO:0071493
Synonyms: cellular response to medium wave ultraviolet light stimulus; cellular response to medium wave ultraviolet radiation stimulus; cellular response to UV-B light stimulus; cellular response to UV-B radiation stimulus; cellular response to UVB light stimulus; cellular response to UVB radiation stimulus
Parent terms: is a response to UV-B; is a cellular response to UV
Aspect: biological process
Evidence codes: IDA direct assay; IEA electronic annotation; ISO sequence orthology; ISS sequence or structural similarity

Genes annotated directly (13):
- Dsg1a (desmoglein 1 alpha): involved in, ISS; ISO
- Hyal1 (hyaluronoglucosaminidase 1): involved in, ISS; IEA; ISO
- Map3k20 (mitogen-activated protein kinase kinase kinase 20): acts upstream of or within, ISO | involved in, ISS; IEA; ISO
- Hyal2 (hyaluronoglucosaminidase 2): involved in, ISS; IEA; ISO
- Cdkn1a (cyclin dependent kinase inhibitor 1A): involved in, IDA PMID:25329316
- Mfap4 (microfibrillar-associated protein 4): involved in, IEA; ISO
- Crip1 (cysteine-rich protein 1): involved in, ISO; ISS PMID:20415737
- Mme (membrane metallo endopeptidase): involved in, ISS; IEA; ISO
- Stk11 (serine/threonine kinase 11): involved in, IDA PMID:25329316; IEA; ISO
- Mapk11 (mitogen-activated protein kinase 11): involved in, IEA; ISO
- Map2k6 (mitogen-activated protein kinase kinase 6): acts upstream of or within, ISO
- Map2k3 (mitogen-activated protein kinase kinase 3): acts upstream of or within, ISO
- Hyal3 (hyaluronoglucosaminidase 3): involved in, IEA; ISO

Genes annotated directly: involved in, ISO (5):
- Dsg1c (desmoglein 1 gamma)
- Nlrp1b (NLR family, pyrin domain containing 1B)
- Nlrp1a (NLR family, pyrin domain containing 1A)
- Mapk14 (mitogen-activated protein kinase 14)
- Dsg1b (desmoglein 1 beta)
